Organism: Danio rerio
Source: FishEnrichr library GO Biological Process 2018
Set type: genes annotated to a Gene Ontology biological process

Genes (13):
- cacna1sa (calcium voltage-gated channel subunit alpha1 Sa)
- tmco1 (transmembrane and coiled-coil domains 1)
- cacna1sb (calcium voltage-gated channel subunit alpha1 Sb)
- trpc6a (transient receptor potential cation channel, subfamily C, member 6a)
- cacna1ba (calcium voltage-gated channel subunit alpha1 Ba)
- cacna1bb (calcium voltage-gated channel subunit alpha1 Bb)
- selenok (selenoprotein K)
- cacna1fb (calcium voltage-gated channel subunit alpha1 Fb)
- trpc2a (transient receptor potential cation channel subfamily C member 2a)
- trpc5a (transient receptor potential cation channel, subfamily C, member 5a)
- cacna1fa (calcium voltage-gated channel subunit alpha1 Fa)
- atp2c1 (ATPase secretory pathway Ca2+ transporting 1)
- trpc1 (transient receptor potential cation channel, subfamily C, member 1)

Set: trpc6b
